LENS EPITHELIUM
Homo sapiens, Enrichr library TISSUES Curated 2025

Set type: genes or proteins expressed in a tissue or cell type
Resource: https://tissues.jensenlab.org/Search

Genes (19):
KCNJ2, CLCN4, EYA2, NPRL3, DHX34, KCNMA1, CLCN3, CHRM5, KCNS3, CLCN7, EYA4, CLCN2, KCNB1, FOXE3, CLNS1A, KCNAB2, STX4, KCNC3, KCNS1
